GO term: negative regulation of bile acid biosynthetic process
Species: Sus scrofa
Database: Gene Ontology annotations
Description: Any process that stops, prevents, or reduces the frequency, rate or extent of the chemical reactions and pathways resulting in the formation of bile acids.
Identifier: GO:0070858
Synonyms: down regulation of bile acid biosynthetic process; down-regulation of bile acid biosynthetic process; downregulation of bile acid biosynthetic process; negative regulation of bile acid anabolism; negative regulation of bile acid biosynthesis; negative regulation of bile acid formation
Parent terms: is a negative regulation of steroid biosynthetic process; is a negative regulation of small molecule metabolic process; is a regulation of bile acid biosynthetic process
Regulates: negatively regulates bile acid biosynthetic process
Aspect: biological process
Evidence codes: IEA electronic annotation

Genes annotated directly (2):
- FGF19 (fibroblast growth factor 19): involved in, IEA
- PROX1 (prospero homeobox 1): involved in, IEA
